Organism: Rattus norvegicus
Source: Gene Ontology annotations
Aspect: biological process
Evidence codes: IDA direct assay; IEA electronic annotation; ISO sequence orthology; ISS sequence or structural similarity

Genes annotated directly (4):
- Apoc1 (apolipoprotein C1): involved in, IDA PMID:16282639
- Sar1b (secretion associated, Ras related GTPase 1B): involved in, ISS; IEA; ISO
- Surf4 (surfeit 4): involved in, ISO
- Abca3 (ATP binding cassette subfamily A member 3): involved in, IEA; ISO

Further genes annotated to more specific terms (180):
Xrcc4, Abca1, Mir148a, Pomc, Abcg4, Dab2, Kdm5b, Lpl, Gps2, Atp5pf, Lrp1, Dbi, Prap1, Nmb, Abca7, Agtr2, Pltp, P2rx7, Srebf2, Akt1, Acsl4, Ces1d, Cav1, Apoc3, Mir128-2,
Mir27b, Nucb2, Gal, Mir130b, Pon1, Dennd5b, Galr1, Mir30c1, Apoa2, Naxe, Sstr4, Lpcat3, Acsl6, Lamtor1l1, Pla2g7, Pparg, Ren, Gpihbp1, Nr1h2, Fis1, Mir30c2, Abca5, Cry2, Atp8a1, Cdc50a,
Commd1, Anxa2, Fabp3, Ptges, Ttc39b, Nrg1, Apoe, Il1b, Cry1, C1qtnf1, Mif, Il1a, Furin, Rpl36l7, Crhr1, Repin1, Mir144, Itgav, Abca8, Apoa4, Abca12, Trem2, Mir27a, Tmem97, Scp2,
Retn, Nfkbia, Oxt, Tac1, Ntsr1, Edn1, Adipoq, Mpo, Osbpl6, Pla2r1, Trpv4, Tp53, Abca13, Kcnk9, Acsl5, Pla2g10, Ttc39d, Lipg, Eepd1, Tnfsf11, P2ry2, Mir93, Mir9-2, Triap1, Irs2,
Mapk3, Mir9-3, Mir19b1, Itgb3, Pla2g4a, Pla2g6, Zdhhc8, Hrh3, Bmp6, Faslg, Mapk9, Mir9-1, Crh, Ecrg4, Tmf1, Lrat, Mir19b2, Agtr1a, Gdf9, Apoa1, Mir185, Atp8a2, Mir301b, Nr1h3, Tnf,
Avpr1b, Mfn2, Acsl1, Pcsk9, Myb, Egf, Mir128-1, Map2k6, Igfbp3, Cyp19a1, Abcg1, Mir206, Lipc, Tspo, Thbs1, Sec24a, Ptch1, Mir145, Angptl4, Arv1, Rpl36l3, Apoc2, Tnfrsf11a, Shh, Mir106a,
Sirt1, Nkx3-1, Erfe, Irak1, Mir33, Pla2g3, Hrh2, Rpl36, Abca2, Abcb4, Washc1, Lamtor1, Spp1, Akt2, Hbp1, Rpl36l5, Syk, Ptpn11, Runx1, Pitpnm2, Rpl36l6, Mir17, Il6, Agt, Ldlrap1,
Eprs1, Nus1, Nfkb1, Ghrl, Angptl3

GO term: regulation of lipid transport
Any process that modulates the frequency, rate or extent of the directed movement of lipids into, out of or within a cell, or between cells, by means of some agent such as a transporter or pore.
Identifier: GO:0032368
Parent terms: is a regulation of transport; is a regulation of lipid localization
Regulates: regulates lipid transport
Child terms with annotated genes: negative regulation of lipid transport (64); positive regulation of lipid transport (100); regulation of sterol transport (80); regulation of intracellular lipid transport (14); regulation of acylglycerol transport (8); regulation of lipid transport across blood-brain barrier (1); regulation of fatty acid transport (40); regulation of steroid hormone secretion (32); regulation of testosterone secretion (5); regulation of phospholipid transport (19)
